Set: Dendritic Cell Dysfunction in Psoriatic Arthritis
Species: Homo sapiens
Database: Enrichr library Elsevier Pathway Collection
Set type: genes taking part in a curated pathway
Resource: http://www.transgene.ru/disease-pathways/

Genes (63):
- IRAK1 (interleukin 1 receptor associated kinase 1)
- MAP3K7 (mitogen-activated protein kinase kinase kinase 7)
- TRADD (TNFRSF1A associated via death domain)
- PYCARD (PYD and CARD domain containing)
- TNFAIP3 (TNF alpha induced protein 3)
- FBXL19 (F-box and leucine rich repeat protein 19)
- IL12A (interleukin 12A)
- RELB (RELB proto-oncogene, NF-kB subunit)
- MAP2K6 (mitogen-activated protein kinase kinase 6)
- STAT1 (signal transducer and activator of transcription 1)
- PDPK1 (3-phosphoinositide dependent protein kinase 1)
- CNTN2 (contactin 2)
- NOS2 (nitric oxide synthase 2)
- STAT3 (signal transducer and activator of transcription 3)
- TNFRSF1A (TNF receptor superfamily member 1A)
- REL (REL proto-oncogene, NF-kB subunit)
- TNF (tumor necrosis factor)
- TYK2 (tyrosine kinase 2)
- AKT1 (AKT serine/threonine kinase 1)
- KRAS (KRas proto-oncogene, GTPase)
- IL33 (interleukin 33)
- CYLD (CYLD lysine 63 deubiquitinase)
- S100A8 (S100 calcium binding protein A8)
- RELA (RELA proto-oncogene, NF-kB subunit)
- IL23A (interleukin 23 subunit alpha)
- RIPK1 (receptor interacting serine/threonine kinase 1)
- MAP2K3 (mitogen-activated protein kinase kinase 3)
- S100A9 (S100 calcium binding protein A9)
- CD14 (CD14 molecule)
- MAPK1 (mitogen-activated protein kinase 1)
- NFKB1 (nuclear factor kappa B subunit 1)
- IFNAR2 (interferon alpha and beta receptor subunit 2)
- TRAF6 (TNF receptor associated factor 6)
- JAK1 (Janus kinase 1)
- MYD88 (MYD88 innate immune signal transduction adaptor)
- CASP1 (caspase 1)
- JAK2 (Janus kinase 2)
- MAP2K7 (mitogen-activated protein kinase kinase 7)
- TLR2 (toll like receptor 2)
- AGER (advanced glycosylation end-product specific receptor)
- TIRAP (TIR domain containing adaptor protein)
- IL6 (interleukin 6)
- TAX1BP1 (Tax1 binding protein 1)
- IFNAR1 (interferon alpha and beta receptor subunit 1)
- TNIP1 (TNFAIP3 interacting protein 1)
- CTSB (cathepsin B)
- CHUK (component of inhibitor of nuclear factor kappa B kinase complex)
- IKBKG (inhibitor of nuclear factor kappa B kinase regulatory subunit gamma)
- IL1B (interleukin 1 beta)
- TRAF2 (TNF receptor associated factor 2)
- NLRP3 (NLR family pyrin domain containing 3)
- TNFRSF1B (TNF receptor superfamily member 1B)
- TGFB1 (transforming growth factor beta 1)
- TXNIP (thioredoxin interacting protein)
- IRAK4 (interleukin 1 receptor associated kinase 4)
- NFKBIA (NFKB inhibitor alpha)
- TLR4 (toll like receptor 4)
- NFKB2 (nuclear factor kappa B subunit 2)
- IL18 (interleukin 18)
- IKBKB (inhibitor of nuclear factor kappa B kinase subunit beta)
- MAPK8 (mitogen-activated protein kinase 8)
- MAP2K4 (mitogen-activated protein kinase kinase 4)
- IFNA1 (interferon alpha 1)
